# 5-(4-Phenoxybutoxy)psoralen

Organism: Homo sapiens
Source: DSigDB
Evidence: Therapeutic Target Database

Inhibitor (4):
KCNN4, KCNMA1, KCNA3, KCNA5
